microRNA set: response to cocaine (GO:0042220)
Species: Homo sapiens
Database: miEAA, GO Annotations indirect mature

microRNAs (15):
- hsa-miR-1291
- hsa-miR-514b-5p
- hsa-miR-30c-2-3p
- hsa-miR-4292
- hsa-miR-26b-5p
- hsa-miR-30c-1-3p
- hsa-miR-3192-5p
- hsa-miR-6731-5p
- hsa-miR-6873-5p
- hsa-miR-6878-5p
- hsa-miR-8085
- hsa-miR-9-5p
- hsa-miR-6791-5p
- hsa-miR-6775-3p
- hsa-miR-6788-5p
